Organism: Homo sapiens
Source: Enrichr library Jensen DISEASES
Set type: genes associated with a disease
Resource: http://diseases.jensenlab.org/

Genes (14):
- CD27 (CD27 molecule)
- CD40LG (CD40 ligand)
- CD5 (CD5 molecule)
- CD79A (CD79a molecule)
- CD81 (CD81 molecule)
- CDSN (corneodesmosin)
- CXCL10 (C-X-C motif chemokine ligand 10)
- DUSP1 (dual specificity phosphatase 1)
- IFNA1 (interferon alpha 1)
- MYOM2 (myomesin 2)
- RIT2 (Ras like without CAAX 2)
- TNFSF13B (TNF superfamily member 13b)
- TRIM21 (tripartite motif containing 21)
- TSLP (thymic stromal lymphopoietin)

Gene list: Cryoglobulinemia
